Relations of Homo sapiens CYP2A7 in curated interaction databases, through Pathway Commons

CYP2A7 interacts with CYP2A13 (IntAct/BioGRID) [PMID 28514442]; CYP2A6 (IntAct/BioGRID) [PMID 28514442].